# Anticodon

Organism: Homo sapiens
Source: DSigDB
Evidence: text mining of abstracts

Genes named with it (8):
- ATP8A2 (ATPase phospholipid transporting 8A2): PMID 22325238, 24927791, 21775474, 22002223, 20139989, 22102245
- EEF1A1 (eukaryotic translation elongation factor 1 alpha 1): PMID 21212264, 24600445, 24778639, 24572811, 21378964, 21914842
- EIF1 (eukaryotic translation initiation factor 1): PMID 21885680, 24589778, 20855569, 20855569, 23293029, 23293029
- EIF4A1 (eukaryotic translation initiation factor 4A1): PMID 22373920, 21855800, 21855800, 21855800, 21855800, 24499181
- ETF1 (eukaryotic translation termination factor 1): PMID 24727290, 21823227, 20400505, 24914055, 20512119, 20688868
- FBN2 (fibrillin 2): PMID 19903477, 21267462, 20377916, 23958440, 23447021, 23557708
- MTG1 (mitochondrial ribosome associated GTPase 1): PMID 21428957, 21212264, 22437501, 21481433, 24778639, 24572811
- SNORD34 (small nucleolar RNA, C/D box 34): PMID 21629646, 20353943, 22386868, 21574198, 23716598
